Organism: Mus musculus (genes given as human orthologs)
Source: Harmonizome dataset Allen Brain Atlas Adult Mouse Brain Tissue Gene Expression Profiles
Set type: tissue
Association: gene-tissue associations by differential expression of gene across tissues
Measurement: gene expression by in situ hybridization

High expression (710):
VPS18, NOXRED1, CHFR, BPIFB3, ARL5B, IL10, IL1RAP, TXK, PTGER3, SLC22A25, RXFP2, HSF2BP, IL18R1, TCF7L2, REEP2, SULT6B1, GBP6, PRKD2, CHDH, GRXCR1, ZNF804A, LAMA1, YBEY, SEPTIN10, PPP2R5D,
SLC25A45, OTOP3, ARL5C, NLRP4, MICAL2, ANGPTL2, PKDREJ, THOC1, UGT1A1, ENAM, FGFBP3, ACTL9, MSH5, GIP, TRPA1, PHEX, NR1I3, CHSY1, STAG3, FABP4, FCER1A, DPY19L2, PIAS4, IFIT2, MRI1,
SYDE1, ZBTB6, SRGAP1, TBC1D22A, NCK1, DMRT1, NFAM1, TRIM65, OR4Q3, MAP3K14, UCHL1, NME4, BTBD6, PALM2AKAP2, RGS16, BLM, SIN3A, ATP2C1, AGFG1, NSMCE2, UTP11, RRP9, TNNT1, NELL1, AREL1,
NUP37, KRT15, CYP2C9, BTC, CTNND1, GJB3, NSMCE4A, ZCCHC7, BARX1, EGR4, ADGRF5, CST8, PPP1R27, TAFA4, CNOT10, LIPI, KCNC2, RNF111, SPON1, SCUBE2, BOD1L1, ADARB1, IFT57, GATA3, SIRT1,
CACNB2, GNGT2, IRAK1BP1, COPS7B, RCSD1, PGM5, BNIPL, UBE2I, NCBP3, RAP1GAP, GCKR, UBALD2, ZMAT4, TSPOAP1, MEF2A, SLC29A1, SLC16A13, C19orf38, CDH19, OR4K2, SHISA9, CBY1, UXT, GALR3, TMEM139,
TSPO2, PLCB4, FBXL21P, ZNF292, MICALL2, STOML3, CHML, ACSF3, SMCR8, HES3, RPAIN, ADAMTS14, AKR1C4, SPAG4, SACK1F, PDP1, TRMT44, AFAP1, CCDC159, SYP, SLC23A2, MEI1, ASPG, KPLCE, HOXB4,
APBB1IP, TMEM82, MB21D2, DUSP12, CHST11, CAVIN4, CTSF, ASPRV1, RIMOC1, POU4F3, SELENBP1, SCAND1, PABPC5, CLMN, NTNG1, LILRA5, TCF7L1, PROM1, CAPG, OR52I2, TRMT10B, MRPS28, HEPHL1, LRRC19, TTC21B,
GMNN, UNC45B, GPR12, WRAP73, AXDND1, GANC, SHC1, CCDC136, MAD2L1, KLHL25, ANKRD40, WDR38, RSRC1, CEL, FAM110C, REV1, NFYC, LBR, GGN, SEPTIN5, NALCN, MEIOB, HSPH1, LIMA1, METTL5,
CDON, EPHX2, SDHAF2, NANS, GRP, IRAG1, KLC3, RBM46, DDX4, EIF5A, SHANK2, SLC44A5, LRIG3, TTC19, SPTLC2, OSER1, TSPAN14, TOB2, NID1, CRYBB3, UGT2A1, TMEM61, LHFPL6, OR51A7, CACNA1G,
CCDC12, ELL3, SEMA3F, ERCC6L2, ECM1, HERPUD1, TLX3, CDK6, F13B, PTPN3, ZP3, SLC30A1, GFOD2, MYO5C, P2RX7, PLEKHA4, NUP85, SEMA5B, GABBR1, RHBDL2, PIAS2, DCAKD, BCL7C, USP36, MRPL49,
CITED2, RGS7, DNAI1, CENATAC, RAD9B, LAT, OR2C1, CCDC110, ZNF580, DAB2, GPR141, RTTN, GRID2IP, TRADD, GAL3ST4, MTX1, BOK, GPR33, NFE2L3, TNFRSF25, NAT2, GINS4, SAMM50, TNFRSF18, PEMT,
PLCZ1, PRKG2, ODAM, SYT9, DBNDD2, PQBP1, DDX59, INPP4B, NR2E3, AMN1, C1QTNF12, BCL7A, NLRP2, ENDOU, C18ORF21, NSMF, FBXO24, SOCS4, UNC80, SHMT2, ATXN2, C1orf116, KNTC1, CACNA1C, TANC1,
SYTL3, CBX1, SASH1, SLC12A8, SAMD5, MS4A8, RBPJL, TDP1, TSG101, PLEKHG1, BLOC1S4, ACTRT3, LRRC7, GPR146, SPINDOC, SIRT7, SLC25A53, LEMD2, CTLA4, ANKRD26, SUGT1, TYK2, TTF2, PREPL, TSTD1,
ANKRD34C, TMEM150B, ADAMTS3, GIGYF2, SLC22A13, FOXH1, CYP46A1, SLC25A41, SLITRK3, RMP64, SIGLEC10, ACSM5, CFAP20DC, RECQL, ELMOD3, TPX2, SLC44A2, PRDM6, ZIC5, RASA4, SCAF11, SKA1, BMERB1, TEDDM1, ABCC8,
ADAMTS19, RAB37, FEZ2, DCTN1, POU3F2, KCNK15, PDCD2L, CXCL6, ZDHHC22, PCP4, NOB1, SHISAL1, GDPGP1, LOC100130301, PDCD1LG2, SLC25A26, SERPINB13, SLCO1B3, MALSU1, SEPTIN12, RHOBTB3, TMC5, EML1, PTPN14, ZC3H12A,
ARK2N, CFAP90, SURF6, ZFHX3, GABRD, GPAA1, ZPBP, IRAK3, KRT79, ADAM2, KLHL32, OR51F2, ATP7A, SORCS2, ATM, ZNF35, CTR9, RBMX, ARHGEF2, AGR2, OPN1SW, ACBD3, PKP2, ADARB2, SLC13A3,
REEP4, GGT7, ITIH4, ORMDL1, SPATS1, PTGER4, DIO2, FAM20C, FSAF1, PALLD, JDP2, CCDC117, TSHB, C15orf40, OR1I1, CHRNA4, CDAN1, NIM1K, EIF2B1, TDRD5, GABRA4, SHC3, GDPD1, IL17A, SLC15A1,
CHRNE, VSIG8, PLCH2, CDYL, RGS8, TUBB1, MAU2, GRHPR, CDC37, GRB14, SNX24, CPA6, NECAB1, GJC1, C1orf185, ADAP2, MEOX2, WDR44, RNF112, PRMT7, GTF2IRD1, RPGR, CFAP53, LARP4B, VEGFA,
DPYS, TRPS1, FEN1, AMOTL1, ZFAND2B, DUSP23, GDPD5, TBXT, ZNF778, CNBD2, NEK1, SPOCK3, PFN4, NUP160, ZNF335, SERGEF, SLC25A13, EXOSC5, CDK1, SUFU, SERPINB2, ATP5F1D, CD93, SLC71A2, KDM3B,
ACKR5, PHAF1, LY6D, CAMK2D, THRAP3, HEPH, FGF12, POLE, TBCK, TEX56P, KCNJ9, C16orf46, CHRNB2, SEPTIN14, NOTCH3, KNL1, ERCC4, SFMBT2, OR2T8, HMX3, PRKCD, ERO1B, HDAC10, EIF3L, FAM180A,
PDXP, GADD45B, ADRA2B, SULT1B1, NOD2, IL12RB2, C6orf120, ADCY10, ANKRD22, CDC25C, CIP2A, NPAS4, SEMA4A, TGIF2, PROS1, CLEC11A, AIFM1, PPP1R3A, ANKRD10, DNMBP, MISP, DEPDC5, KLHL30, MBTD1, SHANK3,
LRRTM1, RFTN2, ETV2, SLITRK6, TLE5, CCDC102A, ADAMDEC1, TFF1, MYH4, GHDC, KRT8, RASL10A, IL38, HS6ST1, ADGRL3, CLVS2, MMP21, KRT27, POP4, SPICE1, BAX, TMEM273, TSHZ1, IRF2, SLC10A6,
AMN, PHACTR4, CUX2, PABPC4L, CHST3, AHR, KRT12, OR6S1, CPNE7, TOX, DESI1, PCDHB12, MORN5, MUC5B, DOCK11, CACNG2, PIGM, PTPN4, MFAP5, PHF7, SLC22A2, LRTM2, NSD2, HIGD1C, ZBTB39,
RBM48, ZBTB12, ZNF750, MGST3, IGHMBP2, KLHL11, XRCC2, UNKL, CNTFR, PRSS33, PLEKHD1, GZF1, POLR1E, LGALS4, C1orf52, SP2, VAX2, TKFC, ATG4A, BRAT1, OR52B4, DMAP1, CTIF, RIMBP2, RAB3C,
C2CD3, PDS5A, MTERF1, VANGL1, KPNA6, SLC12A3, FLI1, PACSIN3, OR51D1, PPP1R35, KIRREL1, GNAT1, SAA2-SAA4, RELL1, CSTPP1, MYL9, SYPL2, SLC35E2B, ATP12A, FAM161B, PPARGC1A, KLRB1, C14orf93, NSF, XYLT2,
PCDHA9, ST14, IL13, RAMP3, RNASE12, ATP11C, HINFP, ZNRF4, GJA5, GJB2, CHAT, CLEC14A, PTER, RNF220, ADGRA1, TNF, COPG1, SH3D19, PTPRE, GPC1, TCEAL7, MED12L, WNK2, OPN3, KANSL1,
PNPLA1, VASH2, GPHA2, MRGPRX1, TMEM131, KCNA4, MSL1, DPY19L4, TMED1, KIRREL3, TMEM41A, VSIG10L, FOXR2, MTMR7, SERPINB12, UPK2, DCLK2, TPO, ZNF827, TIMMDC1, RIMS2, SH2D6, CYP2F1, SCLY, FBXL7,
CKAP4, SCYL3, MEPE, PPP2R5B, NRXN1, FITM1, ZNF22, BCAS1, PLAG1, PLPP5, MARVELD2, RIMS3, CTNNAL1, OSBPL3, LAMA5, CACNG5, RSL24D1, CYP7B1, UBAP1, FRYL, IL20RB, HAS1, RNASEH2B, BMAL1, TMC7,
ZNF646, ERP27, ZSWIM1, ECI1, TADA1, COL4A6, UCN, PM20D2, SEC24D, TATDN2

Low expression (658):
TRARG1, TMEM255B, DENND3, POLH, TRMT11, CIMAP1C, PILRB, HM13, CCDC71L, KATNBL1, C1orf115, BTK, EDEM1, SYNC, MRPS25, CYP24A1, RAMAC, LSM10, PANX1, GHRH, BEAN1, ITPKC, ERN1, LRRC73, ATG7,
RRM2, CYP2U1, C20orf96, YES1, RNF19B, CDC42BPG, AKR1B1, ZNF799, PMEPA1, H2AC15, PIGF, SLC35F6, PHYKPL, CEP89, HCK, CRYBG2, CCDC122, PTGR1, B3GAT3, CETN3, TSN, ASB14, CLCC1, RNASEH1, XKR5,
TMEM231, KRTCAP2, OR6B1, ALPK2, RUBCNL, ZNF879, EPB41L5, GUCY2D, EMILIN3, RAG2, SLC25A36, THUMPD2, NPR3, HSD17B14, DHX38, GIMAP4, CROCC, CTDP1, MOB3A, FHAD1, SUSD3, SLC38A7, MFSD12, TMED3, DNAH6,
DAND5, ACACB, PSMB4, HACD1, LACTB, RC3H1, BCLAF3, AKR1D1, MRPS23, TNPO1, SFTPA1, H1-3, SMPX, DHRS9, HOXB6, THBD, PLEKHF2, PPIH, SLC2A10, CDC73, PXYLP1, UBE2T, GDF1, MRPL18, PFKFB3,
MGAM, RIPK3, ZNF518A, SPEF1, PPP2CA, SLC61A1, GALNT7, RIDA, CELA2A, FBXL18, VEPH1, TTK, ODAD3, RHBDL3, PROK2, BOC, CHIA, FAM184A, SDF2L1, RASA2, LYRM9, RHOF, BIRC5, SNRPD3, RPS27A,
METTL18, ADAM11, DDIT4L, NTN3, FPGS, KLK5, LSM3, RPS17, ROS1, CASC3, HAT1, ARHGEF28, HYPK, LIPH, ACTL6A, HPCAL1, TLX2, RGS20, HYKK, USO1, GALNT1, ZFC3H1, DBT, OR1D2, SLC24A5,
ZNF395, RPS2, ONECUT2, ATPSCKMT, MAEL, MBD3, EPHX1, NAGK, GPC2, ART4, ABT1, C1orf21, HOXB1, TMC3, MSH4, SH3TC1, HSD3B2, LDHC, SYCE1, DNAH9, RIOK1, TMA7, CCDC38, SRGAP3, KICS2,
CEACAM19, EBNA1BP2, RAB3B, GPR180, SLC25A31, GALNT4, ADH1C, LEO1, RHBDF1, SURF4, PIGK, SRD5A3, HS3ST2, BPI, SPECC1L, SPATA31G1, HOXB13, DNAAF6, EML5, FANK1, RAB29, LDLRAD4, VRTN, STX12, FSD2,
TSPAN15, DRAM1, NDUFAF2, SLC7A5, METTL23, NAALAD2, TYW3, PPP2R2B, OR52D1, UBL5, PDIA3, SPATA7, PCYT1B, CNGA2, AURKAIP1, STXBP5L, NPB, GREM1, REG1A, TIMM13, ROCK1, MIA2, METTL9, MCM3AP, ZBTB40,
EID2B, GPR55, ATG12, PNPLA5, USP43, RPP21, BARX2, B3GNT7, GRK4, RPL35, ODF2L, GUCY1B1, TMEM69, PTDSS1, ERICH3, SPMAP2L, GATAD1, TMEM121, L3HYPDH, CCDC93, IGLON5, AVL9, PARPBP, KBTBD12, XKR9,
CLEC5A, DCUN1D5, PAK6, MAP3K19, HIPK3, RALB, ATG16L1, KLHL29, SLC47A1, REV3L, TICRR, SLC33A1, NODAL, MAP9, SLC5A11, DNAJC25, LRRC8D, PINX1, PRKAR2A, STARD3NL, C1GALT1, NANP, ZW10, KRT80, VPS4A,
AAAS, ERI1, LEMD3, NOP9, AAR2, ORMDL3, CSPP1, TCFL5, PCDHGA2, TMEM50A, TAS2R16, FBXO27, KIAA1217, LRIT1, ALKBH1, GALNT2, PLET1, RCOR2, DPH7, FUT4, PIERCE1, CAV2, EPB41L1, ATP6V1A, MSH6,
DIP2C, TEX22, MRPL9, FCRLA, CTBS, CLPB, AARSD1, PRKRA, CEPT1, NHLH1, CAPSL, NMB, PKIG, SP8, PDE6B, TADA2B, MYL1, PTGS2, SMARCA5, VPS29, SLAMF9, TMEM266, TBC1D19, FER, IFT54,
CSNK1G2, CCDC180, BPIFA2, FCF1, TMEM185A, UBXN7, PTP4A2, RSBN1L, DOK1, TMEM120B, IRF8, PEX11B, ADGRG3, ZCCHC3, ZSCAN20, SHQ1, STK40, IGF1, PCNP, ASB9, ALDH16A1, BOLA1, UBE2Q2, DMBX1, HTATIP2,
TRMT9B, DYNLT2B, CCDC83, ARL6, KDM5D, LRRC58, TBX3, CCDC54, DNAJB14, FABP1, SERPINF2, NOL4, RB1CC1, SLC39A9, TAS2R38, SENP1, XPC, FAM8A1, MIER2, SLITRK4, TRIM2, KRT28, FAM76A, RIIAD1, TTC9C,
SMAD6, EXOC7, C2CD4C, WDR81, MAP2, GPR6, ACCS, CFAP157, MGAT2, PLAAT5, ERVFRD-1, ZAN, ANKRD60, CHMP3, SLC17A2, SH3RF1, WEE2, IPO5, DLGAP5, NANOS2, KCTD20, TCF15, ITGA2B, UBE2E2, OTUD4,
WDPCP, FAM170A, PUDP, GNS, ZNF208, JAGN1, PRRX1, MACO1, NDUFA7, FOSL1, SMARCA4, FASTKD2, ENY2, MINAR1, PRPF38B, GPRIN2, EMP2, TTC24, NDUFC2, ZNF560, TSTD2, ODAD2, SNX10, PATL2, RPS13,
CLN6, ATG2A, TIGD3, ABHD2, COG4, PDCD6, SRP14, GEMIN5, MYCT1, SMCO1, TMEM190, VANGL2, MINDY1, MKKS, TBC1D23, ACTR3, HSF2, BEX3, ATP5MF-PTCD1, CD164, DEGS1, GOLGA5, GREB1L, GPR82, NOTUM,
ACOT9, ANAPC13, SGCA, CRIPTO, AVPR1A, ADAMTSL2, NDUFAF7, COX6A1, TPP2, SPRR3, GBA1, CLYBL, ABHD14A, PAFAH1B3, RAB39B, EEF1E1, CHST10, PRPF18, CCDC32, LRRC27, IFT81, UTP14A, SKAP1, RRM2B, ZNF787,
TCP11L1, SLC44A3, MYRF, LRRC63, PARP4, VSIG1, TMEM165, CFAP68, LIN54, APOBR, RNF38, PTGER1, HMGXB3, XCR1, GRB2, SH3YL1, SLC4A11, MSH3, APOC2, NWD2, DDAH2, ANKS3, SAMSN1, ZMAT2, TRIM72,
WDCP, DUSP4, UTRN, HSD17B10, TOR1AIP1, AP1AR, SUOX, UBA7, SMIM14, RALGPS2, GPX1, EFHC2, TUBGCP6, CAMK1G, LATS1, CUL4B, ANXA7, SARAF, SCPEP1, WSCD2, TMED4, HOXA6, GSTM2, AADACL4, CCL4,
RAD18, MCOLN1, MRPS2, PLAAT1, GCH1, TEX261, PPTC7, PCSK6, KLHDC1, CHSY3, CPTP, PPP1R2, ALG10, C16orf86, RPS26, C2orf42, ACP1, PPP1R3F, PCBD2, BFSP1, GARIN2, SPCS2, KDM6B, JPT1, FGGY,
DEPP1, C12orf60, RNF186, LRRC66, HACL1, ZBBX, ARMCX5, TSR3, VHL, EXOC5, CNIH1, XXYLT1, TMEM117, IFIT1, BSDC1, ZNF593, SLC25A32, QRSL1, TCTN2, CRYGS, CREBZF, KCNQ5, DNAJC9, INTS12, EID2,
ARHGAP26, STAB2, CDK5RAP2, PRIMPOL, RSPH3, COPS6, SYCE3, SIT1, DARS2, ZNF408, TMED9, XIRP2, SEL1L, ETFDH, ZSCAN10, LIN7C, CKAP2L, TOR2A, SNX31, WDR12, XPR1, SH3PXD2A, UBE2D3, RALA, GIPC2,
TMEM9B, GLTPD2, FDXR, TPD52L2, MRPL37, USP39, RNF7, PER3, NRAS, CUL5, PCLAF, RAB2A, ME2, IDH1, TMEM42, BRI3, RTL5, PSMD2, ATP5IF1, CMPK1, SMPDL3A, TOP2B, MIA, ASF1B, EMC6,
MMP11, FILIP1, PSMD13, TMPRSS5, PHC2, ZNF652, PRKCI, DHX35, MKRN3, LAMTOR1, JAK2, PSMD8, MRPL21, DRC10, HOXA2, C19orf53, SSBP3, ARHGAP15, PSMD12, GYS1, C22orf23, CEP41, MIEN1, ESPNL, TRAM2,
PHF6, CAMKK2, CYB561D2, SENP5, PARM1, TMEM109, CNRIP1, KRT31

Set: Suprageniculate nucleus
